Disease: sitosterolemia 2
Species: Xenopus tropicalis
Database: Alliance of Genome Resources disease annotations
Description: A sitosterolemia that has material basis in homozygous or compound heterozygous mutation in the ABCG5 gene on chromosome 2p21.
Identifier: DOID:0060983
Synonyms: ABCG5-related condition; STSL2
Parent terms: is a sitosterolemia
Evidence codes: IEA electronic annotation

Associated genes (1):
- abcg5 (ATP binding cassette subfamily G member 5): implicated via orthology, IEA based on ABCG5 (Hsa)
